GGA3 (Homo sapiens): relations recorded in curated interaction databases

GGA3 interacts with AATK (IntAct/BioGRID) [PMID 35384245]; ACBD5 (BioGRID) [PMID 34079125]; ADRA2A (BioGRID) [PMID 26811329]; ADRA2B (BioGRID) [PMID 26811329]; ALK (IntAct/BioGRID) [PMID 35384245]; AP1G1 (BioGRID) [PMID 12215646]; AP2B1 (BioGRID) [PMID 34079125]; ARAP3 (BioGRID) [PMID 17314030]; ARF1 (IntAct/BioGRID) [PMID 10747089, 11301005, 11950392, 28100775]; ARF3 (BioGRID) [PMID 10749927, 12221117]; ARF6 (IntAct/DIP/BioGRID) [PMID 17804820, 18162163, 18199687, 19327867, 20848231, 23143332 and 1 more]; ATG12 (BioGRID) [PMID 34079125]; ATG9A (BioGRID) [PMID 34369648]; B2M (IntAct) [PMID 37100772]; B3GAT1 (BioGRID) [PMID 34079125]; BACE1 (IntAct/BioGRID) [PMID 14567678, 26053850]; BET1 (IntAct/BioGRID) [PMID 29568061]; BICD1 (BioGRID) [PMID 28718761]; CCDC6 (BioGRID) [PMID 35384245]; CDH1 (BioGRID) [PMID 25468996]; CDKN2A (BioGRID) [PMID 21517092]; CFTR (IntAct) [PMID 36012204]; CLINT1 (IntAct/BioGRID) [PMID 12858162, 37100772]; CLTA (BioGRID) [PMID 34079125]; CLTB (BioGRID) [PMID 34079125].
GGA3 interacts with CLTC (BioGRID) [PMID 11301005]; CMTR2 (BioGRID) [PMID 35831314]; CRK (BioGRID) [PMID 21664574]; CYTH2 (BioGRID) [PMID 17804820]; DAZAP2 (IntAct/BioGRID) [PMID 32296183]; EBAG9 (BioGRID) [PMID 34079125]; EGFR (IntAct/BioGRID) [PMID 29358589, 35384245]; EPHA3 (IntAct/BioGRID) [PMID 35384245]; EPHA5 (IntAct/BioGRID) [PMID 35384245]; ETS1 (IntAct) [PMID 37219487]; FGFR1 (IntAct/BioGRID) [PMID 35384245]; FGFR2 (IntAct/BioGRID) [PMID 35384245]; FGFR4 (IntAct/BioGRID) [PMID 35384245]; GGA1 (IntAct/BioGRID) [PMID 14638859]; GGA2 (IntAct/BioGRID) [PMID 14638859, 31076515]; GJA1 (BioGRID) [PMID 34079125]; GJD3 (BioGRID) [PMID 34079125]; HAUS4 (BioGRID) [PMID 26344197]; HGS (IntAct) [PMID 15611048]; IFITM1 (BioGRID) [PMID 34709727]; IFITM3 (BioGRID) [PMID 34709727]; IGF1R (IntAct/BioGRID) [PMID 35384245]; IGF2R (BIND/IntAct/BioGRID) [PMID 11387475, 11390366, 11859375, 12032548, 12060753, 14567678 and 3 more]; IMPDH2 (BioGRID) [PMID 34079125]; ITCH (BioGRID) [PMID 25195858].
GGA3 interacts with ITGB1 (BioGRID) [PMID 26935970]; KCNJ2 (IntAct) [PMID 32541000]; LAMTOR1 (BioGRID) [PMID 34079125]; LAPTM5 (BioGRID) [PMID 17116753]; LITAF (IntAct/BioGRID) [PMID 32296183]; LRP10 (BioGRID) [PMID 26446845]; LTK (IntAct/BioGRID) [PMID 35384245]; M6PR (BIND/IntAct/BioGRID) [PMID 11387475, 11859375, 37100772]; MET (BioGRID) [PMID 21664574]; MON2 (IntAct/BioGRID) [PMID 18418388]; MOV10 (BioGRID) [PMID 22658674]; MYO6 (IntAct/BioGRID) [PMID 29467281]; NAA40 (BioGRID) [PMID 33916271]; NEDD4 (BioGRID) [PMID 17116753]; NTRK1 (BioGRID) [PMID 26446845]; NTRK3 (IntAct/BioGRID) [PMID 35384245]; NXF1 (BioGRID) [PMID 22658674]; P4HA3 (IntAct/BioGRID) [PMID 32296183]; PACS1 (IntAct/BioGRID) [PMID 16977309]; PCM1 (BioGRID) [PMID 35384245]; PFN1 (BioGRID) [PMID 34079125]; PLEKHB2 (IntAct/BioGRID) [PMID 32296183]; PTGDR (IntAct/BioGRID) [PMID 32334026]; PTGDS (IntAct/BioGRID) [PMID 32334026]; PTPN11 (IntAct) [PMID 35384245].
GGA3 interacts with RAB11A (BioGRID) [PMID 34079125]; RAB4A (BioGRID) [PMID 34079125]; RAB5A (BioGRID) [PMID 34079125]; RABEP1 (BIND/IntAct/BioGRID) [PMID 12505986, 12858162, 14665628, 16473621, 37100772]; RET (IntAct/BioGRID) [PMID 35384245]; RIGI (BioGRID) [PMID 32513696]; RNF11 (BIND/IntAct/BioGRID) [PMID 15231748, 25195858]; RNF214 (BioGRID) [PMID 32296183]; RNF43 (BioGRID) [PMID 34702444]; RPS27A (BIND/IntAct/BioGRID) [PMID 15701688, 20150893]; SMAP2 (BioGRID) [PMID 29395067]; SNX17 (BioGRID) [PMID 26935970]; SORT1 (BioGRID) [PMID 11390366]; SQSTM1 (BioGRID) [PMID 34079125]; STAB1 (BioGRID) [PMID 15345724]; STX6 (BioGRID) [PMID 34079125]; STX7 (BioGRID) [PMID 34079125]; SYNRG (IntAct/BioGRID) [PMID 12858162, 37100772]; TBC1D3 (BioGRID) [PMID 18199687]; TGOLN2 (IntAct/BioGRID) [PMID 16977309, 29568061]; TMEM17 (IntAct/BioGRID) [PMID 26638075]; TMEM59 (BioGRID) [PMID 33961781]; TOLLIP (BioGRID) [PMID 15047686]; TOP3B (BioGRID) [PMID 35748872]; TP53 (IntAct) [PMID 37219487].
GGA3 interacts with TRAPPC6A (IntAct/BioGRID) [PMID 32296183]; TRIM23 (IntAct/BioGRID) [PMID 32296183]; TRIM67 (BioGRID) [PMID 36215168]; TSG101 (IntAct/BioGRID) [PMID 15039775]; UBA52 (BIND/IntAct/BioGRID) [PMID 15701688, 20150893]; UBB (BIND/IntAct/BioGRID) [PMID 15039775, 15701688, 20150893]; UBC (BIND/IntAct/BioGRID) [PMID 14660606, 15494413, 15701688, 15966896, 16135791, 20150893 and 3 more]; UPRT (IntAct/BioGRID) [PMID 32296183]; VCL (BioGRID) [PMID 34079125]; VPS11 (BioGRID) [PMID 16996030]; VPS18 (BioGRID) [PMID 16996030]; VPS33A (BioGRID) [PMID 29778605]; ZFPL1 (BioGRID) [PMID 34079125]; ZNF497 (IntAct/BioGRID) [PMID 32296183].